Organism: Homo sapiens
Source: Harmonizome dataset Pathway Commons Protein-Protein Interactions
Set type: interacting protein
Association: protein-protein associations from low-throughput or high-throughput protein-protein interaction data
Measurement: association by data aggregation

Genes (23):
- CHD4 (chromodomain helicase DNA binding protein 4)
- BHLHE40 (basic helix-loop-helix family member e40)
- FOXP3 (forkhead box P3)
- NCOA1 (nuclear receptor coactivator 1)
- RORB (RAR related orphan receptor B)
- EIF3I (eukaryotic translation initiation factor 3 subunit I)
- NPAS2 (neuronal PAS domain protein 2)
- PPP2R1A (protein phosphatase 2 scaffold subunit Aalpha)
- FBXL15 (F-box and leucine rich repeat protein 15)
- PPP2R5D (protein phosphatase 2 regulatory subunit B'delta)
- PPP1CC (protein phosphatase 1 catalytic subunit gamma)
- PPP1CA (protein phosphatase 1 catalytic subunit alpha)
- PPP1CB (protein phosphatase 1 catalytic subunit beta)
- PPP2R1B (protein phosphatase 2 scaffold subunit Abeta)
- PPP2R5E (protein phosphatase 2 regulatory subunit B'epsilon)
- EIF4EBP1 (eukaryotic translation initiation factor 4E binding protein 1)
- NCOA6 (nuclear receptor coactivator 6)
- PPP2CA (protein phosphatase 2 catalytic subunit alpha)
- NR1D2 (nuclear receptor subfamily 1 group D member 2)
- PSMC5 (proteasome 26S subunit, ATPase 5)
- EVI2A (ecotropic viral integration site 2A)
- BMAL2 (basic helix-loop-helix ARNT like 2)
- HNF4A (hepatocyte nuclear factor 4 alpha)

Gene set: RORC
RAR-related orphan receptor C. The protein encoded by this gene is a DNA-binding transcription factor and is a member of the NR1 subfamily of nuclear hormone receptors. The specific functions of this protein are not known; however, studies of a similar gene in mice have shown that this gene may be essential for lymphoid organogenesis and may play an important regulatory role in thymopoiesis. In addition, studies in mice suggest that the protein encoded by this gene may inhibit the expression of Fas ligand and IL2. Two transcript variants encoding different isoforms have been found for this gene. [provided by RefSeq, Jul 2008] (NCBI Entrez Gene Database, 6097)
Link: http://www.ncbi.nlm.nih.gov/gene/6097
